positive regulation of pancreatic juice secretion
Mus musculus, Gene Ontology annotations

Any process that increases the rate, frequency or extent of pancreatic juice secretion, the regulated release of pancreatic juice by the exocrine pancreas into the upper part of the intestine.

Identifier: GO:0090187
Parent terms: is a positive regulation of secretion; is a positive regulation of digestive system process; is a regulation of pancreatic juice secretion
Regulates: positively regulates pancreatic juice secretion
Aspect: biological process
Evidence codes: IBA biological aspect of ancestor; IEA electronic annotation; IMP mutant phenotype; ISO sequence orthology

Genes annotated directly (3):
- Npr3 (natriuretic peptide receptor 3): involved in, ISO
- Sct (secretin): involved in, IBA; ISO; IEA
- Nr1h2 (nuclear receptor subfamily 1, group H, member 2): involved in, IMP PMID:18806227
